amelogenesis imperfecta type 2A6
Homo sapiens, Rat Genome Database disease ontology annotations

An amelogenesis imperfecta that is characterized by enamel of normal thickness that is hypomineralized and has a mottled appearance and that has material basis in homozygous mutation in the G protein-coupled receptor-68 (GPR68) on chromosome 14q32.

Identifier: DOID:0080960
Synonyms: AI2A6; Amelogenesis Imperfecta Hypomaturation Type, 2A6; Amelogenesis Imperfecta, Hypomaturation Type, IIA6
Parent terms: is a autosomal recessive disease; is a Amelogenesis Imperfecta Hypomaturation Type
Evidence codes: IAGP association of genotype and phenotype

Genes annotated directly (1):
- GPR68 (G protein-coupled receptor 68): IAGP from OMIM; IAGP from ClinVar PMID:25741868; IAGP from ClinVar PMID:27693231
